ADAM32 (Homo sapiens): relations recorded in curated interaction databases

ADAM32 interacts with ADAM9 (IntAct/BioGRID) [PMID 28514442, 33961781]; ADAMTS1 (IntAct/BioGRID) [PMID 28514442, 33961781]; ASPHD2 (IntAct/BioGRID) [PMID 28514442, 33961781]; BCL2L11 (IntAct/BioGRID) [PMID 28514442, 33961781]; CENPN (BioGRID) [PMID 33961781]; CLDN8 (IntAct/BioGRID) [PMID 32296183]; CYP27C1 (IntAct/BioGRID) [PMID 28514442]; GAS6 (IntAct/BioGRID) [PMID 28514442, 33961781]; GPR89A (IntAct/BioGRID) [PMID 28514442, 33961781]; GPR89B (BioGRID) [PMID 28514442, 33961781]; INTS4 (IntAct/BioGRID) [PMID 28514442, 33961781]; INTS6 (BioGRID) [PMID 33961781]; IQCB1 (IntAct/BioGRID) [PMID 28514442]; ITGA5 (IntAct/BioGRID) [PMID 28514442, 33961781]; JAG2 (IntAct/BioGRID) [PMID 28514442, 33961781]; KTN1 (IntAct/BioGRID) [PMID 28514442]; LCLAT1 (IntAct/BioGRID) [PMID 28514442, 33961781]; MAN1A2 (IntAct/BioGRID) [PMID 28514442, 33961781]; MAP2K7 (IntAct/BioGRID) [PMID 28514442]; MCL1 (BioGRID) [PMID 33961781]; METTL9 (IntAct/BioGRID) [PMID 28514442]; NOTCH3 (IntAct/BioGRID) [PMID 28514442, 33961781]; PLXNA2 (IntAct/BioGRID) [PMID 28514442, 33961781]; POMGNT1 (IntAct/BioGRID) [PMID 28514442, 33961781]; PRORP (IntAct/BioGRID) [PMID 28514442, 33961781].
ADAM32 interacts with STAT5B (IntAct/BioGRID) [PMID 28514442, 33961781].